negative regulation of monoatomic ion transport
Homo sapiens, Gene Ontology annotations

Any process that stops, prevents, or reduces the frequency, rate or extent of the directed movement of charged atoms or small charged molecules into, out of or within a cell, or between cells, by means of some agent such as a transporter or pore.

Identifier: GO:0043271
Synonyms: down regulation of ion transport; down-regulation of ion transport; downregulation of ion transport
Parent terms: is a regulation of monoatomic ion transport; is a negative regulation of transport
Regulates: negatively regulates monoatomic ion transport
Child terms with annotated genes: negative regulation of sodium ion transport (14); negative regulation of serotonin secretion (2); negative regulation of iron ion transport (3); negative regulation of monoatomic ion transmembrane transport (79); negative regulation of potassium ion transport (29); negative regulation of calcium ion transport (53); negative regulation of zinc ion transport (1); negative regulation of monoatomic anion transport (3)
Aspect: biological process
Evidence codes: IEA electronic annotation; ISS sequence or structural similarity

Genes annotated directly (2):
- NOS1 (nitric oxide synthase 1): involved in, IEA
- PXK (PX domain containing serine/threonine kinase like): involved in, ISS PMID:16135750

Further genes annotated to more specific terms (101):
ACTN2, ADAM23, ADRA2A, AGT, ANK3, ATF4, ATP1A2, B2M, BIN1, CACNA1F, CALCA, CALM1, CALM2, CALM3, CAMK2D, CASQ2, CAV1, CAV3, CBARP, COMMD1, CRBN, CRHR1, EPO, EPPIN, FKBP1B,
FMR1, GABRE, GOPC, GPR35, GSTO1, HAMP, HCRT, HES1, HTR1B, HTR2A, INPP5K, ISCU, KCNE1, KCNE2, KCNE3, KCNE5, KCNH2, KCNQ1, KCNRG, LGI1, LILRB1, LILRB2, MCUB, MIR1-1, MIR103A1,
MIR192, MIR200C, MIR208A, MIR208B, MIR212, MIR24-1, MIR26A1, MIR29B1, MIR30D, MIR328, MIR34A, MIR424, MIR448, MIR499A, MMP9, MRLN, NEDD4, NEDD4L, NTSR1, OSR1, PACSIN3, PCSK9, PLN, PPP3CA, PPP3CB,
PPP3CC, PPP3R1, PPP3R2, PRKCE, PTK2B, RGS4, SEMG1, SESTD1, SLC26A5, SLC30A1, SLN, STC1, STK39, TCAF2, TGFB1, TLR9, TMBIM6, UBQLN1, UBR3, UCP2, VDAC1, WNK1, WNK4, WWP2, YWHAE,
YWHAQ
